# GOBP_PIGMENT_GRANULE_LOCALIZATION

Organism: Homo sapiens
Source: MSigDB 2026.2.Hs, GO biological process

pigment granule localization

Members (23):
ARL6 BBS2 BBS4 BBS5 BBS7 BLOC1S3 BLOC1S5 BLOC1S6 GPR143 MAP2K1 MKKS MLPH MREG MYO5A OPN3 RAB11A RAB11B RAB17 RAB1A RAB27A SHROOM2 VPS33A VPS33B

Exact source: GO:0051875
